Organism: Mus musculus
Source: Gene Ontology annotations
Aspect: biological process
Evidence codes: IEA electronic annotation; ISO sequence orthology

Genes annotated directly (1):
- Trem2 (triggering receptor expressed on myeloid cells 2): involved in, IEA; ISO

GO term: positive regulation of C-C chemokine receptor CCR7 signaling pathway
Any process that activates or increases the frequency, rate or extent of C-C chemokine receptor CCR7 signaling pathway.
Identifier: GO:1903082
Synonyms: positive regulation of C-C chemokine receptor CCR7 signalling pathway; up regulation of C-C chemokine receptor CCR7 signaling pathway; up regulation of C-C chemokine receptor CCR7 signalling pathway; up-regulation of C-C chemokine receptor CCR7 signaling pathway; up-regulation of C-C chemokine receptor CCR7 signalling pathway; upregulation of C-C chemokine receptor CCR7 signaling pathway
Parent terms: is a positive regulation of chemokine-mediated signaling pathway; is a regulation of C-C chemokine receptor CCR7 signaling pathway
Regulates: positively regulates C-C chemokine receptor CCR7 signaling pathway
